Gene list: PMC3526649-pone.0051806.pdf-3-Up Regulated
Species: Homo sapiens
Database: Enrichr library Rummagene signatures
Study: PMC3526649
Set type: gene sets mined from supplementary tables of open-access papers
Resource: https://rummagene.com/

Labelled up (24):
ACAA2, ALOX5, BAMBI, CST6, DACT1, FCRLA, HSPB3, KRT16, MAF, MFAP5, MMP13, PDPN, PDZK1, PDZK1P1, PRSS23, SERPINE1, SERPINE2, SLITRK6, SPOCK1, TGM2, TPM1, VASN, VIM, WNT5B
